# MP_DECREASED_CIRCULATING_ASPARTATE_TRANSAMINASE_LEVEL

Organism: Mus musculus
Source: MSigDB 2026.2.Mm, Mammalian Phenotype Ontology

less than normal concentration in the blood of this enzyme, which catalyzes the reversible transfer of an amine group from l-glutamic acid to oxaloacetic acid, forming alpha-ketoglutaric acid and l-aspartic acid; aids in diagnosis of viral hepatitis and myocardial infarction

Members (76):
Amfr, Fkbp9, Kazn, Dbn1, Nos2, Myd88, Zfp551, Zfp532, Ufl1, Cldn23, Cog2, Nmi, 4933411K16Rik, Kif21b, Secisbp2l, G0s2, Fbrs, Ide, Fto, Agpat3, Mthfd2, Pfas, Slc38a8, H4c2, Chd7,
Marcks, Kctd9, Syngr2, Csk, S100a16, Ftsj1, Asl, Rnf126, Emg1, Nr2c2, Cyp2ab1, Fbxo48, Gmeb2, St18, Trim27, Tmem212, Eif4e3, Arl14, Slc25a21, Wwox, Pik3c3, Nup62cl, Zkscan14, Npcd, Hsd17b4,
Or1e1c, Gpn1, Pex3, Cdkl2, Phactr1, Miga2, Fbxo42, Rasal3, Krtcap2, Ms4a7, Gcdh, Zmynd12, Nudt16l1, Baz2b, Macroh2a1, Ltbp1, Lman1, Nf1, Trmt10a, Tmc6, Spo11, Mcfd2, Zfp697, Casp8, Lrig1,
Lyplal1

Exact source: MP:0005632
